microRNA set: negative regulation of chromatin binding (GO:0035562)
Species: Rattus norvegicus
Database: miEAA, GO Annotations indirect mature

microRNAs (2):
rno-miR-29a-3p, rno-miR-499-5p
